Organism: Homo sapiens
Source: Enrichr library Rummagene transcription factors
Set type: gene sets mined from supplementary tables of open-access papers
Resource: https://rummagene.com/

Genes (144):
PTS TMEM158 ID1 RPS29 S100A16 ACSL5 CDA ARHGAP29 RPL36A LGALS3 ID2 ARHGAP22 LAGE3 SETSIP TSC22D1 FLNA IFIT1 FST RPL39 RPL22L1 NEDD8 FDFT1 PSME2 NAMPT SURF1
SMURF2 CLIC3 NHERF2 CAVIN2 MCTS1 TMEM14C ISG15 HMGN2 KRT8 CD55 ITGA2 SLC52A1 TXNRD1 KRT18 CYP1B1 GAPDH MT-ND1 LDHA ID3 PGAM4 IFI27L2 NDUFA1 LIMCH1 IFI27 ATP2B1
ARF6 G0S2 PLP2 CD44 SCD PEG10 CALM3 IFI27L1 THBS1 ZNF706 TMEM14B PHPT1 UCP2 PSMG4 TIMP1 PHLDA2 PSMA5 TMEM14DP ADM ASPH SLC52A2 TGM2 PLAC8 RBM3 HEXIM1
BEX3 ANKRD1 TMSB10 ZFP36L1 S100A11 TIMM8A RPL18A CITED2 RBPJ SET EBNA1BP2 NNMT LRRC61 APLP2 H1-2 RTL8C SSR4 TM4SF1 HMGA1 MCFD2 INSIG1 RTL8B IFIT2 IFIT1B RPL36AL
MRPL52 HSPA8 CCN1 NDRG1 SERPINE1 NAA10 SLC25A5 DAAM1 CLIC1 S100A2 UBC IER3 ADGRF5 FSTL1 RTL8A SPTAN1 LAMP2 HBEGF MORC4 CD74 AP2M1 CST6 PGAM1 HPCAL1 RHOBTB3
MT-ND2 PLAT FTL CEMIP EIF6 CDCP1 PCBP1 PPME1 MORF4L2 BIRC3 B2M SLC1A3 PSMB9 TMEM14EP RGS10 DAD1 DCBLD2 NQO1 S100A3

Set: PMC6917500-elife-47110-supp1.xlsx-Table J-Table J Differential Gene Expression Of S-phase Invasion Cells And The Cells Treated With DMSO SKI-73 And SKI-73N SKI
Study: PMC6917500
